Organism: Schizosaccharomyces pombe
Source: PomBase single-locus phenotype annotations

Genes whose perturbation gives this phenotype (11):
- rad13 (DNA repair nuclease Rad13): rad13-A (unknown, Not assayed or wild type, cell growth assay) PMID:9658208
- rad15 (transcription factor TFIIH complex subunit Rad15): rad15-P (amino_acid_mutation, Not assayed or wild type, cell growth assay) PMID:9658208
- rad16 (DNA repair endonuclease XPF): rad10-198 (nucleotide_mutation, Not assayed or wild type, cell growth assay) PMID:9658208; rad20-M25 (nucleotide_mutation, Not assayed or wild type, cell growth assay) PMID:9658208; rad16-U (partial_amino_acid_deletion, Not assayed or wild type, cell growth assay) PMID:9658208
- rad2 (FEN-1 endonuclease Rad2): rad2-44 (unknown, Not assayed or wild type, cell growth assay) PMID:9658208
- rad21 (mitotic cohesin complex non-SMC subunit Rad21): rad21-45 (amino_acid_mutation, Not assayed or wild type, cell growth assay) PMID:9658208
- rad4 (BRCT domain protein Rad4): rad4-138 (unknown, Not assayed or wild type, cell growth assay) PMID:9658208
- rad52 (DNA recombination mediator Rad52 (previously Rad22)): rad22-67 (unknown, Not assayed or wild type, cell growth assay) PMID:9658208
- rad9 (checkpoint clamp complex protein Rad9): rad9-192 (unknown, Not assayed or wild type, cell growth assay) PMID:9658208
- rhp7 (DNA repair protein): rad7-185 (unknown, Not assayed or wild type, cell growth assay) PMID:9658208
- rqh1 (RecQ type DNA helicase Rqh1): rad12-502 (amino_acid_mutation, Not assayed or wild type, cell growth assay) PMID:9658208
- ssb1 (DNA replication factor A subunit Ssb1): rad11- (unknown, Not assayed or wild type, cell growth assay) PMID:9658208

Phenotype: normal growth on triplatin tetranitrate
A phenotype in which vegetative cell population growth is normal (i.e. indistinguishable from wild type) in a medium containing triplatin tetranitrate (also called BBR 3464).
Identifier: FYPO:0004408
Synonyms: normal cell population growth in presence of triplatin tetranitrate; normal cell population growth on BBR 3464; normal cell population growth on triplatin tetranitrate; normal vegetative cell population growth on triplatin tetranitrate
Parent terms: is a normal vegetative cell population growth
